Organism: Homo sapiens
Source: ChEA3 tissue library, lung
Content: genes co-expressed with the factor in samples of this tissue

Co-expressed genes (300):
RP5-994D16.11, RP11-93O17.2, BCDIN3D, RP11-334E6.2, KCNJ3, SDC3, DCUN1D3, EFR3B, KLHL30, RP11-113I24.1, PPM1N, FBXL17, LRRC37A, SLC60A2P1, KLLN, PCNX2, SYT14, LLNLF-187D8.1, KIAA1210, SLC2A4, TTC39C, CNKSR2, SULT1A1, FADS3, FAM110B,
PDGFA, HMGN1P14, ZNF268, ACVR2A, TNFRSF13C, TRIM72, PRCP, MYOG, CYCSP35, TOX4, ENPP1, ZNF280B, GPR85, SLC30A7, NR6A1, TRIM41, TIMM50, SCUBE1, NTNG1, PPARA, DPP6, MARVELD3, ZNF333, ERCC4, FGF8,
MTHFD2P1, FAM234B, ZNF546, U2AF1L4, RP11-43P5.1, RSRC1, RNASEH2B, PCDHB1, AC000367.1, RBM22P2, GRM3, TWIST1, SLC4A1, SLC17A8, ZNF570, BAP1, KXD1, RP11-451G4.2, PDE11A, CNR2, ZNF100, UBTFL9, FGF18, TIAL1, RPGRIP1,
OSBPL6, WNT3, ZNF578, GPLD1, ADNP, GABBR2, ADH6, MOGAT3, GPATCH2, GPR35, PCDHGA10, PLEKHA3, AL513523.1, AL513523.2, ACVR2B, MIA2, AC073055.2, DR1, PGBD4, AMER3, SPATA17, USF1, CHST5, NKX3-1, ZNF652,
GCNT4, GRIN2A, FGF12, PAK3, FAM184B, PAX5, SUZ12P1, EMX2, RP11-473P24.2, PIGX, SHROOM1, LRRC4C, PTGIR, ZNF70, SPATA4, CACNA1A, CADPS, TRPM4, NLGN3, AC091493.1, CT55, ZSWIM1, RAD52, CCNC, NMD3,
NOX4, SHOX, RP11-503N18.5, WIPF3, SSH1, DAW1, RSKR, NEK8, NOG, RP11-354K4.1, NEUROD1, FMR1, RP4-569D19.5, CACNG2, BTBD9, CELF4, PLD5, C10orf67, TRIM45, RP11-820K3.2, MDGA2, SLC26A4, AHDC1, RALYL, SLC3A1,
PRLHR, DPF3, DNASE1, ANKS1B, MEMO1, RHD, KANK1, HAUS5, COMMD4, THRB, CPEB1, MARVELD2, PARD6B, PPIL6, OR5H1, SERAC1, METTL16, TRIM59, BAG4, PDZD7, ZNHIT1, RAD51C, GDPGP1, AC083899.1, SLC25A48,
HSP90AB7P, CTSLP2, LYPD4, LPIN3, SENP2, COMP, RAD54L2, FAM124A, RP11-484L7.1, ASAP1, MRPS23, MIXL1, RP3-455H14.1, RBFOX3, C1DP3, ZNF527, PCDH9, OR4A4P, GSTM3, TIPE1, DCLRE1C, CEP41, AC073072.6, SLITRK1, CTD-2299E8.1,
BPNT1, ZNF320, EEF1A1P31, USP49, ZNF66, BROX, CAMK2B, CTD-2369P2.10, DAAM1, KBTBD7, ABC7-42418200C9.1, PCDHGB6, RP11-703I16.3, VDAC1P8, KCNMB1, RPS3AP46, RNF150, CD47, PIAS2, CDKL1, HTATSF1P1, KLF2P4, HNRNPA1P40, SEC63P2, ZC2HC1C,
MON1B, COL19A1, HDHD3, COA6, LRRC19, ANKRD13D, IL5RA, SLITRK5, NOCT, ZNF414, MIR1915HG, RNF122, CT47A12, ZNF26, GCM1, FAM76A, GTF2H5, RP11-480O10.2, ABC9-43961700F1.1, PER2, BTBD7P1, PDYN, RRN3P3, RBMXL3, ICA1L,
HS3ST1, ZNF483, OR8B7P, VN1R36P, ZNF778, KRTAP6-3, RP11-179A10.2, PRKN, SLC35F1, THAP5, LTB4R, ELAVL3, AGGF1P7, RP1-34L19.1, ZBTB20, PLCE1, MTND1P31, PCSK6, B4GALT1, RESP18, RP11-288D15.1, SFI1, SLC29A4, CRPPA, DENND4A,
ME2, SRCIN1, METTL9, MED19, ATP5F1A, RAB2B, ZSCAN4, OR8K4P, ATP7A, AC068042.1, VAMP2, MIMS1, SRGAP2B, AP1M1, ANKS4B, GBP1P1, ZNG1E, RP11-321E2.2, KLHL34, MYO9A, ARHGAP44, SPATA31D5P, RP11-707M1.9, ZDHHC2, CDKAL1

Transcription factor: ARID3A (AT-rich interaction domain 3A)
